# 3'-UTR-mediated mRNA destabilization

Organism: Homo sapiens
Source: Gene Ontology annotations
Aspect: biological process
Evidence codes: IBA biological aspect of ancestor; IDA direct assay; IEA electronic annotation; IMP mutant phenotype; ISS sequence or structural similarity; TAS traceable author statement

An mRNA destabilization process in which one or more RNA-binding proteins associate with the 3'-untranslated region (UTR) of an mRNA.

Genes annotated directly (19):
- CPEB3 (cytoplasmic polyadenylation element binding protein 3): involved in, IDA PMID:21336257
- DHX36 (DEAH-box helicase 36): involved in, IMP PMID:26489465
- DND1 (DND microRNA-mediated repression inhibitor 1): involved in, IDA PMID:28297718
- HNRNPD (heterogeneous nuclear ribonucleoprotein D): involved in, IEA
- KHSRP (KH-type splicing regulatory protein): involved in, IDA PMID:16126846; IMP PMID:28275056
- MOV10 (Mov10 RNA helicase): involved in, IDA PMID:24726324
- PLEKHN1 (pleckstrin homology domain containing N1): involved in, IDA PMID:29180010; IBA; IEA
- PUM1 (pumilio RNA binding family member 1): involved in, TAS PMID:31048766; IEA
- PUM2 (pumilio RNA binding family member 2): involved in, TAS PMID:31048766; IEA
- RBM24 (RNA binding motif protein 24): involved in, IDA PMID:24375645
- RC3H1 (ring finger and CCCH-type domains 1): involved in, ISS; IEA
- TARDBP (TAR DNA binding protein): involved in, IDA PMID:28335005
- TRIM71 (tripartite motif containing 71): involved in, IDA PMID:23125361
- UPF1 (UPF1 RNA helicase and ATPase): involved in, IDA PMID:24726324; TAS PMID:26255671
- ZC3H12A (zinc finger CCCH-type containing 12A): involved in, IDA PMID:19909337; ISS; IBA; IEA
- ZC3H12D (zinc finger CCCH-type containing 12D): involved in, ISS; IBA
- ZFP36 (ZFP36 zinc finger CCCH-type): involved in, IDA PMID:11719186; IMP PMID:14679154; IMP PMID:15187101; IMP PMID:15634918; 6 more
- ZFP36L1 (ZFP36 like 1 zinc finger CCCH-type): involved in, IMP PMID:12198173; IDA PMID:15467755; IDA PMID:15538381; IDA PMID:15687258; 7 more
- ZFP36L2 (ZFP36 like 2 zinc finger CCCH-type): involved in, IMP PMID:25106868; ISS; IEA

Genes annotated directly: involved in, IBA (4):
KHNYN, NYNRIN, ZC3H12B, ZC3H12C

Identifier: GO:0061158
Parent terms: is a mRNA destabilization
